Gene set: Familial Mediterranean Fever
Species: Homo sapiens
Database: Harmonizome dataset HuGE Navigator Gene-Phenotype Associations
Description: A hypersensitivity reaction type II disease characterized by recurrent episodes of fever and acute inflammation of the membranes lining the abdomen, joints and lungs; caused by mutations in the MEFV gene, which encodes the protein pyrin. (Human Disease Ontology, DOID_2987)
Set type: phenotype
Association: gene-phenotype associations by automated GWAS curation
Measurement: genetic association by text-mining

Genes (61):
- ABCB1 (ATP binding cassette subfamily B member 1)
- ACE (angiotensin I converting enzyme)
- C5AR1 (complement C5a receptor 1)
- CASP1 (caspase 1)
- CCR1 (C-C motif chemokine receptor 1)
- CD14 (CD14 molecule)
- CTLA4 (cytotoxic T-lymphocyte associated protein 4)
- CYP3A4 (cytochrome P450 family 3 subfamily A member 4)
- ERAP1 (endoplasmic reticulum aminopeptidase 1)
- F2 (coagulation factor II, thrombin)
- F5 (coagulation factor V)
- GPX1 (glutathione peroxidase 1)
- HLA-B (major histocompatibility complex, class I, B)
- HLA-DQB1 (major histocompatibility complex, class II, DQ beta 1)
- HLA-DRB1 (major histocompatibility complex, class II, DR beta 1)
- IL10 (interleukin 10)
- IL1B (interleukin 1 beta)
- IL1R1 (interleukin 1 receptor type 1)
- IL1RN (interleukin 1 receptor antagonist)
- IL23R (interleukin 23 receptor)
- IL4 (interleukin 4)
- IL6 (interleukin 6)
- KIR2DL1 (killer cell immunoglobulin like receptor, two Ig domains and long cytoplasmic tail 1)
- KIR2DL2 (killer cell immunoglobulin like receptor, two Ig domains and long cytoplasmic tail 2)
- KIR2DL3 (killer cell immunoglobulin like receptor, two Ig domains and long cytoplasmic tail 3)
- KIR2DL4 (killer cell immunoglobulin like receptor, two Ig domains and long cytoplasmic tail 4)
- KIR2DL5A (killer cell immunoglobulin like receptor, two Ig domains and long cytoplasmic tail 5A)
- KIR2DP1 (killer cell immunoglobulin like receptor, two Ig domains pseudogene 1)
- KIR2DS1 (killer cell immunoglobulin like receptor, two Ig domains and short cytoplasmic tail 1)
- KIR2DS2 (killer cell immunoglobulin like receptor, two Ig domains and short cytoplasmic tail 2)
- KIR2DS3 (killer cell immunoglobulin like receptor, two Ig domains and short cytoplasmic tail 3)
- KIR2DS4 (killer cell immunoglobulin like receptor, two Ig domains and short cytoplasmic tail 4 (gene/pseudogene))
- KIR2DS5 (killer cell immunoglobulin like receptor, two Ig domains and short cytoplasmic tail 5)
- KIR3DL1 (killer cell immunoglobulin like receptor, three Ig domains and long cytoplasmic tail 1)
- KIR3DL2 (killer cell immunoglobulin like receptor, three Ig domains and long cytoplasmic tail 2)
- KIR3DL3 (killer cell immunoglobulin like receptor, three Ig domains and long cytoplasmic tail 3)
- KIR3DP1 (killer cell immunoglobulin like receptor, three Ig domains pseudogene 1)
- KIR3DS1 (killer cell immunoglobulin like receptor, three Ig domains and short cytoplasmic tail 1)
- KLRC1 (killer cell lectin like receptor C1)
- KLRC2 (killer cell lectin like receptor C2)
- KLRC3 (killer cell lectin like receptor C3)
- KLRC4 (killer cell lectin like receptor C4)
- KLRK1 (killer cell lectin like receptor K1)
- MEFV (MEFV innate immunity regulator, pyrin)
- MIF (macrophage migration inhibitory factor)
- MVK (mevalonate kinase)
- NLRP3 (NLR family pyrin domain containing 3)
- NOD2 (nucleotide binding oligomerization domain containing 2)
- PON1 (paraoxonase 1)
- PSTPIP1 (proline-serine-threonine phosphatase interacting protein 1)
- PYCARD (PYD and CARD domain containing)
- SAA1 (serum amyloid A1)
- SAA2 (serum amyloid A2)
- SERPINE1 (serpin family E member 1)
- STAT4 (signal transducer and activator of transcription 4)
- TLR2 (toll like receptor 2)
- TLR4 (toll like receptor 4)
- TNF (tumor necrosis factor)
- TNFRSF1A (TNF receptor superfamily member 1A)
- VEGFA (vascular endothelial growth factor A)
- XIAP (X-linked inhibitor of apoptosis)
